Organism: Homo sapiens
Source: Harmonizome dataset DisGeNET Gene-Disease Associations
Set type: disease
Association: gene-disease associations curated from genetic association studies
Measurement: genetic association by data aggregation from genome-wide association and other genetic association studies

Genes (9):
- MYD88 (MYD88 innate immune signal transduction adaptor)
- REN (renin)
- BAP1 (BRCA1 associated deubiquitinase 1)
- SIX2 (SIX homeobox 2)
- TP53 (tumor protein p53)
- HP (haptoglobin)
- CXCL10 (C-X-C motif chemokine ligand 10)
- AMH (anti-Mullerian hormone)
- CCR5 (C-C motif chemokine receptor 5)

Gene list: Cyst Benign
Link: https://www.disgenet.org/browser/0/1/0/C0742960
